Gene set: Glomerulonephritis
Species: Homo sapiens
Database: Harmonizome dataset CTD Gene-Disease Associations
Description: A nephritis that causes inflammation of the glomeruli located_in kidney. (Human Disease Ontology, DOID_2921)
Link: http://ctdbase.org/detail.go?type=disease&acc=MESH:D005921
Set type: disease
Association: gene-disease associations by manual literature curation
Measurement: association by literature curation

Genes (331):
CXCR3 IFNG IL1B ADM JUND PPARG IL18 IL10 ALB DES NGF NPHS1 POMC AGT TNF IL2 ESR1 CCL5 CCL2 IL6 CXCL8 CCL3 CCL1 WT1 CCL4
CFD CCL7 IL2RA TGFB1 EDN1 VEGFA SERPINE1 PTGS2 BAX BCL2 CASP3 NPPB NOS2 FOS TIMP1 NOS3 AKT1 HMOX1 COL1A1 DDIT3 JUN RELA REN ICAM1 IGF1
VCAM1 MAPK1 BCL2L1 IL4 CAT CASP8 ABCC3 EGR1 SOD2 MPO AGTR2 MMP2 SPP1 CYP3A4 MAPK3 NPPA ABCB11 FASLG CDKN1B ABCC2 CASP9 PCNA NFKBIA ATP2A2 GADD45A
FN1 TP53 VIM NFKB1 HSPA5 AQP2 F3 BIRC5 EDNRA UCP2 TIMP2 HSD11B2 MYC MYH6 DUSP1 ABCC4 HSPB1 NOX4 SLC22A2 HSPE1 MAPK8 IL1A CYP1A2 NR3C1 CDKN1A
TJP1 APOE CYP1A1 AGTR1 SLC12A1 CYCS CFLAR FAS DNMT1 CXCL2 NFE2L2 ACTA2 ACTA1 NCF1 PARP1 CCND2 RAD50 ID2 CLU CYP2C9 ACE CEBPB HSPA9 ANGPT1 SMAD3
CCND1 SLC12A3 HSPD1 IRS1 CYP3A5 COL3A1 EDNRB TGFB2 CRP SOD1 PPARA EIF4EBP1 CDK2 CCN2 IL12B ATF3 GSTP1 IL5 NR1I2 HMGB1 COL18A1 LCN2 AQP3 ABCB1 SLC22A6
GSTM1 GPX1 SMAD7 XIAP SPARC S100A9 ARC GCLC STAT3 SLC22A7 CYP1B1 CXCL1 ABCG2 LEP PLA2G4A HSPA1A COL4A1 S100A8 CYBB BID PTGS1 KDR MAPK9 MYH7 DNAJA1
ACE2 CCNA2 PRL BDKRB1 CCN1 GSTT1 CCND3 CYP11B2 KLF4 NPY CREM MAPK14 HSPA8 CDKN2A MMP1 CYP2B6 RB1 MGP UGT1A1 APOA1 TLR4 STAT1 SLC22A9 HGF CTSB
ZWINT CPT1A GNAS KCNH2 MMP9 BMP4 CD44 PPARGC1A GSK3B ODC1 PTH1R COL1A2 CDK4 NQO1 ETFB PDGFRB HBEGF LHB BDKRB2 NIBAN1 CALR C1S ARG1 PLN CASP6
NOS1 CDC25A CEBPA HAVCR1 EPO ADRB2 CYBA BIRC3 RYR2 ANXA5 HMGCR KCND3 APOB CCNB1 CYP2E1 ACHE SRXN1 NPHS2 MKI67 CCNG2 SLC22A5 ATP1A1 PSMA2 SLC2A4 GPX3
GDF15 TOP2A G6PD MAOA BAD INS BTG1 FOXO1 CITED2 GSTM3 CTNNB1 CBR1 ATM GPT TTK FLT1 SLC22A8 FASN RPS6KB1 LPL TNFSF10 KCND2 ILF3 TOPBP1 CYP2C8
AVP POR DTYMK SLC3A2 CASP1 CCNE1 PLAU PPARD EGFR PDGFB TGFBR2 STIP1 ANXA4 MT1A S100A10 NR1I3 IGFBP3 ITGA3 HERPUD1 GCLM TIMP3 PTGER4 NTF3 MTOR TPM2
LDLR ID3 SLC22A12 SERINC3 TGFA CACNA1C SCD CCNG1 FSHB BIRC2 APP HPRT1 KLF10 SLC30A1 SERPINH1 MCM4 RRM2 TXNIP JUNB DPP4 DNAJB4 MAP3K5 DCN ABCC1 FST
MCM5 RET PLAT PON1 H2AX CDK1
